Organism: Mus musculus
Source: TransmiR v3, ChIP-seq

Level 1: binding at a predicted promoter (136):
- mmu-mir-18b
- mmu-mir-466d
- mmu-mir-466b-1
- mmu-mir-12197
- mmu-mir-466h
- mmu-mir-467a-8
- mmu-mir-297c
- mmu-mir-669g
- mmu-mir-466e
- mmu-mir-5119
- mmu-mir-22
- mmu-mir-5615-1
- mmu-mir-669p-1
- mmu-mir-719
- mmu-mir-101a
- mmu-mir-335
- mmu-mir-467a-6
- mmu-mir-1291
- mmu-mir-467b
- mmu-mir-5106
- mmu-mir-669a-9
- mmu-mir-466b-3
- mmu-mir-7038
- mmu-mir-677
- mmu-mir-101c
- mmu-mir-1894
- mmu-mir-5615-2
- mmu-mir-297a-4
- mmu-mir-467a-2
- mmu-mir-92a-2
- mmu-mir-466b-4
- mmu-mir-669a-8
- mmu-mir-466c-2
- mmu-mir-669p-2
- mmu-mir-467e
- mmu-mir-664
- mmu-mir-688
- mmu-mir-467a-9
- mmu-mir-669i
- mmu-mir-1192
- mmu-mir-466m
- mmu-mir-669m-2
- mmu-mir-669f
- mmu-mir-7227
- mmu-mir-7067
- mmu-mir-704
- mmu-mir-467d
- mmu-mir-3113
- mmu-mir-669a-1
- mmu-mir-466b-7
- mmu-mir-207
- mmu-mir-669a-4
- mmu-mir-466p
- mmu-mir-669h
- mmu-let-7i
- mmu-mir-297b
- mmu-mir-669o
- mmu-mir-669a-7
- mmu-mir-19b-2
- mmu-mir-9769
- mmu-mir-669e
- mmu-mir-467a-1
- mmu-mir-466l
- mmu-mir-3068
- mmu-mir-1949
- mmu-mir-98
- mmu-mir-669a-2
- mmu-mir-3063
- mmu-mir-466c-3
- mmu-mir-669a-5
- mmu-mir-8102
- mmu-mir-467a-4
- mmu-mir-669a-10
- mmu-mir-669m-1
- mmu-mir-669k
- mmu-mir-466f-2
- mmu-mir-12206
- mmu-mir-466o
- mmu-mir-12188
- mmu-mir-363
- mmu-mir-7650
- mmu-mir-1947
- mmu-mir-7003
- mmu-mir-669a-11
- mmu-mir-6998
- mmu-mir-669b
- mmu-mir-7036a
- mmu-mir-466b-2
- mmu-mir-669a-12
- mmu-mir-8120
- mmu-mir-669c
- mmu-mir-1967
- mmu-mir-669d-2
- mmu-mir-466n
- mmu-mir-138-2
- mmu-mir-467a-5
- mmu-mir-6927
- mmu-mir-466a
- mmu-let-7f-2
- mmu-mir-20b
- mmu-mir-297a-2
- mmu-mir-466c-1
- mmu-mir-7237
- mmu-mir-467a-3
- mmu-mir-8110
- mmu-mir-466b-6
- mmu-mir-669a-6
- mmu-mir-466f-1
- mmu-mir-7031
- mmu-mir-106a
- mmu-mir-3618
- mmu-mir-8112
- mmu-mir-669l
- mmu-mir-297a-3
- mmu-mir-7079
- mmu-mir-33
- mmu-mir-6899
- mmu-mir-707
- mmu-mir-130c
- mmu-mir-467c
- mmu-mir-466f-3
- mmu-mir-467a-7
- mmu-mir-669a-3
- mmu-mir-466b-5
- mmu-mir-466b-8
- mmu-mir-3099
- mmu-mir-5136
- mmu-mir-466g
- mmu-mir-669j
- mmu-mir-3062
- mmu-mir-693
- mmu-mir-5114
- mmu-mir-669d
- mmu-mir-6946
- mmu-mir-467a-10
- mmu-mir-1306

Level 2: binding at a promoter supported by high-throughput data (21):
- mmu-let-7a-1
- mmu-let-7d
- mmu-let-7f-1
- mmu-mir-106b
- mmu-mir-140
- mmu-mir-1898
- mmu-mir-25
- mmu-mir-3064
- mmu-mir-3098
- mmu-mir-30c-1
- mmu-mir-30e
- mmu-mir-3535
- mmu-mir-6920
- mmu-mir-6930
- mmu-mir-6975
- mmu-mir-7073
- mmu-mir-709
- mmu-mir-7238
- mmu-mir-7655
- mmu-mir-8094
- mmu-mir-93

Transcription factor: Zc3h4 (zinc finger CCCH-type containing 4)
